Child Development Disorders, Pervasive
Homo sapiens, Harmonizome dataset HuGE Navigator Gene-Phenotype Associations

Set type: phenotype
Association: gene-phenotype associations by automated GWAS curation
Measurement: genetic association by text-mining

Genes (165):
AANAT, ABCB1, ABHD14A, ADRA2A, APBA2, APOE, ARNT2, ASMT, ASTN1, ASTN2, ATP2B2, AVPR1A, BDNF, BHMT, CADM2, CAMK4, CBS, CD38, CDH10, CDH13, CDH8, CDH9, CEP41, CHD2, CHD8,
CHRFAM7A, CNR1, CNTNAP2, CNTNAP5, COBL, COMT, CYAT1, CYFIP1, CYP2D6, DBH, DBI, DDX53, DLGAP2, DNER, DOCK4, DRD1, DRD2, DRD3, DRD4, DRD5, EN2, EPHA3, ESR1, FA2H, FAAH,
FGF10, FMR1, FNDC3A, FOLR2, FOXP2, FTO, GABARAPL1, GABRA1, GABRA2, GABRA4, GABRA5, GABRB1, GABRB2, GABRB3, GABRD, GABRG2, GAD1, GPR50, GRID1, GRIK2, GRIK4, GRIN2A, GRIN2B, GRM1, GRM3,
GRM7, GTF2I, HDAC4, HDAC9, HLA-A, HLA-B, HLA-C, HLA-DRB1, HOXA1, HOXB1, HTR2A, HTR2C, HUWE1, IMMP2L, IRS2, ITGB3, KCND2, KDM4C, LDLRAD3, LEP, LRRC4C, MACROD2, MAOA, MAOB, MC4R,
MECP2, MET, MIR137, MOCS1, MT-TL1, MTHFR, MTNR1A, MTNR1B, MTRR, MYO16, NELL1, NLGN3, NLGN4X, NOS1AP, NOS2, NRXN1, NRXN3, OTX1, OXT, OXTR, PCDH19, PDZK1, PEX7, PHF8, PITX1,
PON1, PPP1R1B, PRRT2, PTCHD1, PTEN, RELN, RYR2, SEMA3C, SEMA5A, SEZ6L2, SHANK2, SHANK3, SIM1, SLC1A1, SLC1A2, SLC25A12, SLC6A11, SLC6A3, SLC6A4, SLC6A8, SNAP25, SOD1, SOD2, SOD3, SRD5A2,
STX1A, SYN3, SYNGAP1, TAS2R1, TCN2, TDO2, TIMP4, TPH2, TRIM32, UPP2, WNT1, XG, XPO1, ZHX2, ZNF804A
